Organism: Drosophila melanogaster
Source: TFLink, small- and large-scale evidence

Targets (30):
wac, mRpL53, Pex11, CG3437, AGO1, Hrd3, CG8320, CG13921, CG33155, eIF2Bbeta, CHMP2B, RpS3A, Ugalt, CG31886, PTPMT1, CG4497, CG3552, CG7943, mRpS23, DIP2, sp3, Tcs5, CG11857, CG13016, RpL32,
RpL17, CG13018, CenG1A, CG32115, CG13921-RC

Transcription factor: Dad (Daughters against dpp)
